# M24 non-peptidase homologs (M24-NPH)

Organism: Drosophila melanogaster
Source: FlyBase gene groups

Members (4):
CG10576, CG6225, dre4, CG32454

Identifier: FBgg0001500
Parent terms: subgroup of Metallo-type non-peptidase homologs (M-NPH); subgroup of Peptidase family m24 (M24)
